# abnormal lung development

Organism: Mus musculus
Source: Mouse Genome Informatics, Mammalian Phenotype annotations of single-gene genotypes

anomaly in the process of formation of the paired lobed visceral organs of respiration in the pulmonary cavity of the thorax where aeration of the blood normally occurs

Genes whose perturbation gives this phenotype (102):
- Abca3 (ATP-binding cassette, sub-family A member 3): Abca3<tm1Nina>/Abca3<tm1Nina> PMID:17267394; Abca3<tm1Dgen>/Abca3<+> PMID:17540762
- Adam17 (a disintegrin and metallopeptidase domain 17): Adam17<tm1Imx>/Adam17<tm1Imx> PMID:11254358
- Adamts18 (ADAM metallopeptidase with thrombospondin type 1 motif 18): Adamts18<tm1(KOMP)Vlcg>/Adamts18<tm1(KOMP)Vlcg> PMID:31242448
- Adra2b (adrenergic receptor, alpha 2b): Adra2b<tm1Gsb>/Adra2b<tm1Gsb> PMID:20729197
- Ascl1 (achaete-scute family bHLH transcription factor 1): Ascl1<tm1And>/Ascl1<tm1And> PMID:9126746
- Atp23 (ATP23 metallopeptidase and ATP synthase assembly factor homolog): Atp23<em1Cya>/Atp23<em1Cya> PMID:35682694
- Bclaf1 (BCL2-associated transcription factor 1): Bclaf1<tm1Raz>/Bclaf1<tm1Raz> PMID:19008920
- Bmper (BMP-binding endothelial regulator): Bmper<tm1Cpat>/Bmper<+> PMID:19221194
- Cbs (cystathionine beta-synthase): Cbs<tm1Unc>/Cbs<tm1Unc> PMID:7878023
- Ccn2 (cellular communication network factor 2): Ccn2<tm1Kml>/Ccn2<tm1Kml> PMID:18213577
- Cebpa (CCAAT/enhancer binding protein alpha): Cebpa<tm1Kgx>/Cebpa<tm1Kgx> PMID:8798745
- Cep135 (centrosomal protein 135): Cep135<em2Mama>/Cep135<em2Mama> PMID:34237032
- Cited2 (Cbp/p300-interacting transactivator, with Glu/Asp-rich carboxy-terminal domain, 2): Cited2<tm1Ycy>/Cited2<tm1Ycy> PMID:18358466
- Creb1 (cAMP responsive element binding protein 1): Creb1<tm3.1Gsc>/Creb1<tm3.1Gsc> PMID:21408140
- Crh (corticotropin releasing hormone): Crh<tm1Maj>/Crh<tm1Maj> PMID:9922208
- Cux1 (cut-like homeobox 1): Cux1<tm1Mbu>/Cux1<tm1Mbu> PMID:11544187
- Cyld (CYLD lysine 63 deubiquitinase): Cyld<tm1.1Gmos>/Cyld<tm1.1Gmos> PMID:19412431
- Cyp1a2 (cytochrome P450, family 1, subfamily a, polypeptide 2): Cyp1a2<tm1Gonz>/Cyp1a2<tm1Gonz> PMID:7761462
- Dhcr7 (7-dehydrocholesterol reductase): Dhcr7<tm1Gst>/Dhcr7<tm1Gst> PMID:11560960; Dhcr7<tm1Gst>/Dhcr7<tm1Gst> PMID:15005800
- Dph1 (diphthamide biosynthesis 1): Dph1<tm1Bhr>/Dph1<tm1Bhr> PMID:14744934; Dph1<tm2Bhr>/Dph1<tm2Bhr> PMID:14744934
- Dspp (dentin sialophosphoprotein): Dspp<tm1Kul>/Dspp<tm1Kul> PMID:16937369
- Egfr (epidermal growth factor receptor): Egfr<tm1Mag>/Egfr<tm1Mag> PMID:7618084
- Eln (elastin): Eln<tm1Dyl>/Eln<tm1Dyl> PMID:10970822
- Emb (embigin): Emb<tm1Heij>/Emb<tm1Heij> PMID:38318368
- Ep300 (E1A binding protein p300): Ep300<tm1Reck>/Ep300<+> PMID:14517255
- Epas1 (endothelial PAS domain protein 1): Epas1<tm1Pec>/Epas1<tm1Pec> PMID:12053176
- Errfi1 (ERBB receptor feedback inhibitor 1): Errfi1<tm1.1Jwj>/Errfi1<tm1.1Jwj> PMID:19710174
- Fam20b (FAM20B, glycosaminoglycan xylosylkinase): Fam20b<Gt(GST_4283_D8)Lex>/Fam20b<Gt(GST_4283_D8)Lex> PMID:22732358
- Fbln1 (fibulin 1): Fbln1<tm1Tmpl>/Fbln1<tm1Tmpl> PMID:11564885
- Fbn1 (fibrillin 1): Fbn1<tm1Rmz>/Fbn1<tm1Rmz> PMID:12598898
- Fen1 (flap structure specific endonuclease 1): Fen1<tm1Bhsh>/Fen1<tm1Bhsh> PMID:17283043
- Fendrr (Foxf1 adjacent non-coding developmental regulatory RNA): Fendrr<tm1Vlcg>/Fendrr<tm1Vlcg> PMID:25909911
- Fgf10 (fibroblast growth factor 10): Fgf10<tm1Wss>/Fgf10<tm1Wss> PMID:9784490; Fgf10<tm1Ska>/Fgf10<tm1Ska> PMID:12388344; Fgf10<tm1.1Sms>/Fgf10<tm1.1Sms> PMID:19618463
- Fgf18 (fibroblast growth factor 18): Fgf18<tm1Sjt>/Fgf18<tm1Sjt> PMID:15336546
- Fgfr2 (fibroblast growth factor receptor 2): Fgfr2<tm1.1Dsn>/Fgfr2<tm1.1Dsn> PMID:10631169
- Foxf1 (forkhead box F1): Foxf1<tm1Rhc>/Foxf1<+> PMID:11943666
- Foxm1 (forkhead box M1): Foxm1<tm1.1Rhc>/Foxm1<tm1.1Rhc> PMID:15817462
- Fras1 (Fraser extracellular matrix complex subunit 1): Fras1<tm1Chpk>/Fras1<tm1Chpk> PMID:15623520
- Fstl1 (follistatin-like 1): Fstl1<tm1.1Ning>/Fstl1<tm1.1Ning> PMID:21482757
- Gata4 (GATA binding protein 4): Gata4<tm1Sho>/Gata4<tm1Sho> PMID:17142311
- Git1 (GIT ArfGAP 1): Git1<tm1Bcb>/Git1<tm1Bcb> PMID:19273721
- Gli2 (GLI-Kruppel family member GLI2): Gli2<tm1Alj>/Gli2<tm1Alj> PMID:9731531
- Hat1 (histone aminotransferase 1): Hat1<tm1.1Mrpa>/Hat1<tm1.1Mrpa> PMID:23754951
- Hif3a (hypoxia inducible factor 3, alpha subunit): Hif3a<tm1Mym>/Hif3a<tm1Mym> PMID:18070924
- Hikeshi (heat shock protein nuclear import factor): Hikeshi<1R>/Hikeshi<1R> PMID:16157679
- hle: hle/hle PMID:19614604
- Hnrnpa3 (heterogeneous nuclear ribonucleoprotein A3): Hnrnpa3<em1Ionsz>/Hnrnpa3<em1Ionsz> PMID:32321712
- Hopx (HOP homeobox): Hopx<tm1.1Joe>/Hopx<tm1.1Joe> PMID:16510470
- Hsd11b1 (hydroxysteroid 11-beta dehydrogenase 1): Hsd11b1<tm1Yko>/Hsd11b1<tm1Yko> PMID:12439781
- Ift88 (intraflagellar transport 88): Ift88<cbbs>/Ift88<cbbs> PMID:19036983
- Igf2r (insulin-like growth factor 2 receptor): Igf2r<tm1.1Rlj>/Igf2r<+> PMID:12507915
- Irx1 (Iroquois homeobox 1): Irx1<tm1(KOMP)Vlcg>/Irx1<tm1(KOMP)Vlcg> PMID:28746823
- Kdm6b (KDM1 lysine (K)-specific demethylase 6B): Kdm6b<tm1.1Cdcn>/Kdm6b<tm1.1Cdcn> PMID:25587042
- Lfng (LFNG O-fucosylpeptide 3-beta-N-acetylglucosaminyltransferase): Lfng<tm1.2Egan>/Lfng<tm1.2Egan> PMID:19897741
- Lmnb1 (lamin B1): Lmnb1<tm2Sgy>/Lmnb1<tm2Sgy> PMID:23650370
- Lyst (lysosomal trafficking regulator): Lyst<bg>/Lyst<bg> PMID:2806196
- Man1a2 (mannosidase, alpha, class 1A, member 2): Man1a2<tm1.1Ahe>/Man1a2<tm1.1Ahe> PMID:17121831
- Mapk6 (mitogen-activated protein kinase 6): Mapk6<tm1Melo>/Mapk6<tm1Melo> PMID:19805361
- Mapk8ip3 (mitogen-activated protein kinase 8 interacting protein 3): Mapk8ip3<tm1Plhn>/Mapk8ip3<tm1Plhn> PMID:18324732
- Mirc55: Mirc55<tm1.1Eno>/Mirc55<tm1.1Eno> PMID:18694565
- Mycn (Mycn proto-oncogene, bHLH transcription factor): Mycn<tm1Nagy>/Mycn<tm2.1Nagy> PMID:9635194; Mycn<tm1Par>/Mycn<tm1Par> PMID:1459449
- Myog (myogenin): Myog<tm1Whk>/Myog<tm1Whk> PMID:10696067
- Nabp2 (nucleic acid binding protein 2): Nabp2<tm1.2Kkha>/Nabp2<tm1.2Kkha> PMID:23408915
- Nfib (nuclear factor I/B): Nfib<tm1Hsch>/Nfib<tm1Hsch> PMID:11850179; Nfib<tm1Rmg>/Nfib<tm1Rmg> PMID:15632069; Nfib<tm1Rmg>/Nfib<+> PMID:15632069; 2 more
- Nkx2-1 (NK2 homeobox 1): Nkx2-1<tm1Shk>/Nkx2-1<tm1Shk> PMID:10208743
- Nog (noggin): Nog<tm1Amc>/Nog<tm1Amc> PMID:12781691
- Nr3c1 (nuclear receptor subfamily 3, group C, member 1): Nr3c1<tm1Ljm>/Nr3c1<tm1Ljm> PMID:12165507; Nr3c1<tm1Gsc>/Nr3c1<tm1Gsc> PMID:7628695; Nr3c1<tm1Gsc>/Nr3c1<tm1Gsc> PMID:14578211
- Nubp1 (nucleotide binding protein 1): Nubp1<m1Nisw>/Nubp1<m1Nisw> PMID:23028652
- Ola1 (Obg-like ATPase 1): Ola1<Gt(OST312288)Lex>/Ola1<Gt(OST312288)Lex> PMID:27481995
- Pdgfra (platelet derived growth factor receptor, alpha polypeptide): Pdgfra<tm12.1Sor>/Pdgfra<+> PMID:19217431
- Pkd2 (polycystin 2, transient receptor potential cation channel): Pkd2<tm1Dwo>/Pkd2<tm1Dwo> PMID:12062060
- Pthlh (parathyroid hormone-like peptide): Pthlh<tm1Hmk>/Pthlh<tm1Hmk> PMID:15162506
- Ptk2 (PTK2 protein tyrosine kinase 2): Ptk2<tm1Heen>/Ptk2<tm1Heen> PMID:19776009
- Pygo2 (pygopus 2): Pygo2<tm1.2Xdai>/Pygo2<tm1.2Xdai> PMID:17458864
- Rarb (retinoic acid receptor, beta): Rarb<tm1Vgi>/Rarb<tm1Vgi> PMID:15635054; Rarb<tm1Mma>/Rarb<tm1Mma> PMID:11074013
- Rc3h1 (RING CCCH (C3H) domains 1): Rc3h1<tm1.2Cgv>/Rc3h1<tm1.2Cgv> PMID:23583642
- Rc3h2 (ring finger and CCCH-type zinc finger domains 2): Rc3h2<tm1a(KOMP)Wtsi>/Rc3h2<tm1a(KOMP)Wtsi> PMID:23583643
- Rcn3 (reticulocalbin 3, EF-hand calcium binding domain): Rcn3<tm1Rzm>/Rcn3<tm1Rzm> PMID:26252542
- Rdh10 (retinol dehydrogenase 10 (all-trans)): Rdh10<trex>/Rdh10<trex> PMID:17473173
- Ret (ret proto-oncogene): Ret<tm1Cos>/Ret<tm1Cos> PMID:7595168
- Robo1 (roundabout guidance receptor 1): Robo1<tm1Phr>/Robo1<tm1Phr> PMID:11734623
- Samd1 (sterile alpha motif domain containing 1): Samd1<tm1Pfi>/Samd1<tm1Pfi> PMID:36810619
- Sav1 (salvador family WW domain containing 1): Sav1<tm1Dlim>/Sav1<tm1Dlim> PMID:18369314
- Selenon (selenoprotein N): Selenon<tm1Begg>/Selenon<tm1Begg> PMID:23325319
- Shh (sonic hedgehog signaling molecule): Shh<tm1Amc>/Shh<tm1Amc> PMID:9768363
- Slc23a2 (solute carrier family 23 (nucleobase transporters), member 2): Slc23a2<tm1Nbm>/Slc23a2<tm1Nbm> PMID:11984597
- Slc7a7 (solute carrier family 7 (cationic amino acid transporter, y+ system), member 7): Slc7a7<em1Lbu>/Slc7a7<em1Lbu> PMID:32504080
- Stk11 (serine/threonine kinase 11): Stk11<tm1.1Gne>/Stk11<tm1.1Gne> PMID:23266956
- Stk36 (serine/threonine kinase 36): Stk36<tm1Fjs>/Stk36<tm1Fjs> PMID:16055717
- Stk40 (serine/threonine kinase 40): Stk40<tm1Nju>/Stk40<tm1Nju> PMID:23293024
- Sulf2 (sulfatase 2): Sulf2<Gt(XST155)Byg>/Sulf2<Gt(XST155)Byg> PMID:17116694
- Tab1 (TGF-beta activated kinase 1/MAP3K7 binding protein 1): Tab1<tm1Geny>/Tab1<tm1Geny> PMID:12464436
- Tgfb3 (transforming growth factor, beta 3): Tgfb3<tm1Jhg>/Tgfb3<tm1Jhg> PMID:10600892
- Tmem38b (transmembrane protein 38B): Tmem38b<tm1Hta>/Tmem38b<tm1Hta> PMID:19515693
- Tmtc3 (transmembrane and tetratricopeptide repeat containing 3): Tmtc3<Gt(JST185)Byg>/Tmtc3<Gt(JST185)Byg> PMID:21956870
- Vegfa (vascular endothelial growth factor A): Vegfa<tm1Pec>/Vegfa<tm1Pec> PMID:12053176; Vegfa<tm2Pec>/Vegfa<tm2Pec> PMID:12053176
- Wnt5a (WNT family member 5A): Wnt5a<tm1Amc>/Wnt5a<tm1Amc> PMID:12142021
- Wt1 (WT1 transcription factor): Wt1<tm1Jae>/Wt1<tm1Jae> PMID:8395349
- Wwtr1 (WW domain containing transcription regulator 1): Wwtr1<tm1Hku>/Wwtr1<tm1Hku> PMID:19498055
- Zfp148 (zinc finger protein 148): Zfp148<Gt(XB878)Byg>/Zfp148<Gt(XB878)Byg> PMID:23405202
- Zfpm2 (zinc finger protein, multitype 2): Zfpm2<tm1Sho>/Zfpm2<tm1Sho> PMID:10892744
- Zswim8 (zinc finger SWIM-type containing 8): Zswim8<em1Jtm>/Zswim8<em1Jtm> PMID:37553261

Further genes annotated to more specific terms (45):
- Bag6 (BCL2-associated athanogene 6)
- Btbd7 (BTB domain containing 7)
- Cby1 (chibby family member 1, beta catenin antagonist)
- Celsr1 (cadherin, EGF LAG seven-pass G-type receptor 1)
- Cilk1 (ciliogenesis associated kinase 1)
- Cldn18 (claudin 18)
- Fgf9 (fibroblast growth factor 9)
- Fgfr3 (fibroblast growth factor receptor 3)
- Foxp2 (forkhead box P2)
- Fubp1 (far upstream element (FUSE) binding protein 1)
- Gak (cyclin G associated kinase)
- Hbegf (heparin-binding EGF-like growth factor)
- Hoxa5 (homeobox A5)
- Hyal3 (hyaluronoglucosaminidase 3)
- Itga3 (integrin alpha 3)
- Itga8 (integrin alpha 8)
- Kcnj13 (potassium inwardly-rectifying channel, subfamily J, member 13)
- Lamc1 (laminin, gamma 1)
- Lox (lysyl oxidase)
- m2H
- m4Anu
- m5Anu
- Mmp14 (matrix metallopeptidase 14 (membrane-inserted))
- Mmp2 (matrix metallopeptidase 2)
- Mrap (melanocortin 2 receptor accessory protein)
- Neurod1 (neurogenic differentiation 1)
- Nisch (nischarin)
- Npas3 (neuronal PAS domain protein 3)
- Pdgfa (platelet derived growth factor, alpha)
- Pecam1 (platelet/endothelial cell adhesion molecule 1)
- Pkdcc (protein kinase domain containing, cytoplasmic)
- Ptges3 (prostaglandin E synthase 3)
- Ptk7 (PTK7 protein tyrosine kinase 7)
- Rassf9 (Ras association (RalGDS/AF-6) domain family (N-terminal) member 9)
- Safb (scaffold attachment factor B)
- Sinhcaf (SIN3-HDAC complex associated factor)
- Tcf21 (transcription factor 21)
- Timp3 (tissue inhibitor of metalloproteinase 3)
- Tmem132a (transmembrane protein 132A)
- Tnrc6c (trinucleotide repeat containing 6c)
- Trip11 (thyroid hormone receptor interactor 11)
- Tubb4b (tubulin, beta 4B class IVB)
- Vangl2 (VANGL planar cell polarity 2)
- Wnt2 (WNT family member 2)
- Wnt7b (WNT family member 7B)

Identifier: MP:0001176
Parent terms: is a abnormal lung morphology; is a abnormal respiratory system development
Child terms with annotated genes: abnormal lung saccule morphology (29); abnormal lung bud morphology (6); abnormal lung alveolus development (50); impaired lung lobe morphogenesis (4); abnormal branching involved in lung morphogenesis (35); abnormal lung-associated mesenchyme development (8); thick lung-associated mesenchyme (20); thin lung-associated mesenchyme (2); abnormal mesenchymal cell differentiation involved in lung development (3); abnormal mesenchymal cell proliferation involved in lung development (10)
